Organism: Homo sapiens
Source: Enrichr library DisGeNET
Set type: genes associated with a disease
Resource: https://www.disgenet.org

Genes (47):
- TAF2 (TATA-box binding protein associated factor 2)
- DHFR (dihydrofolate reductase)
- SLC6A8 (solute carrier family 6 member 8)
- SLC2A1 (solute carrier family 2 member 1)
- UBA5 (ubiquitin like modifier activating enzyme 5)
- RMND1 (required for meiotic nuclear division 1 homolog)
- FBXL4 (F-box and leucine rich repeat protein 4)
- PIGA (phosphatidylinositol glycan anchor biosynthesis class A)
- RNASEH2C (ribonuclease H2 subunit C)
- AP3D1 (adaptor related protein complex 3 subunit delta 1)
- KIF5A (kinesin family member 5A)
- GNAO1 (G protein subunit alpha o1)
- HIKESHI (heat shock protein nuclear import factor hikeshi)
- PURA (purine rich element binding protein A)
- SLC25A1 (solute carrier family 25 member 1)
- FLCN (folliculin)
- HNRNPU (heterogeneous nuclear ribonucleoprotein U)
- LIPT1 (lipoyltransferase 1)
- GLYCTK (glycerate kinase)
- SLC25A22 (solute carrier family 25 member 22)
- GFM1 (G elongation factor mitochondrial 1)
- VPS11 (VPS11 core subunit of CORVET and HOPS complexes)
- RPS6KC1 (ribosomal protein S6 kinase C1)
- SLC35A2 (solute carrier family 35 member A2)
- ZNF335 (zinc finger protein 335)
- TBCE (tubulin folding cofactor E)
- IER3IP1 (immediate early response 3 interacting protein 1)
- NACC1 (nucleus accumbens associated 1)
- GCDH (glutaryl-CoA dehydrogenase)
- MAN2B1 (mannosidase alpha class 2B member 1)
- ASNS (asparagine synthetase (glutamine-hydrolyzing))
- SEPSECS (Sep (O-phosphoserine) tRNA:Sec (selenocysteine) tRNA synthase)
- MRPS22 (mitochondrial ribosomal protein S22)
- FOXG1 (forkhead box G1)
- AHDC1 (AT-hook DNA binding motif containing 1)
- STAMBP (STAM binding protein)
- PPP2R1A (protein phosphatase 2 scaffold subunit Aalpha)
- CLP1 (cleavage factor polyribonucleotide kinase subunit 1)
- ARNT2 (aryl hydrocarbon receptor nuclear translocator 2)
- ERCC6 (ERCC excision repair 6, chromatin remodeling factor)
- PRMT7 (protein arginine methyltransferase 7)
- TRMT5 (tRNA methyltransferase 5)
- ALG13 (ALG13 UDP-N-acetylglucosaminyltransferase subunit)
- KIDINS220 (kinase D interacting substrate 220)
- MCOLN1 (mucolipin TRP cation channel 1)
- ALDH6A1 (aldehyde dehydrogenase 6 family member A1)
- MDH2 (malate dehydrogenase 2)

Gene set: Delayed myelination
